# mmu-miR-3073-3p

Organism: Mus musculus
Source: Enrichr library TargetScan microRNA 2017
Set type: predicted targets of a microRNA
Resource: http://www.targetscan.org/

Genes (1760):
4933427D14Rik, Aak1, Aass, Abca1, ABCA10, Abca6, Abcb8, Abcc4, Dcc, Abcc6, Abcd2, Abce1, Abcf2, Abcg4, Abhd17b, Abhd2, Abi2, Acbd3, Ace2, Acer2, Acer3, Acot2, Acox1, Acsl6, ACSM2A, Acsm3,
Acvr1c, Acvr2a, Adam12, Adamts18, Adamts3, Adamts5, Adamts9, Adamtsl1, Adarb1, Adarb2, Adat2, Adcy1, Adgrf1, Adora2a, Adra2b, Aebp1, Afap1, Afap1l1, Aff1, Aff2, Agmo, Ago4, Agpat5, Agrn, Ahr,
Aif1l, Akap11, Alg9, Alpk3, Amer1, Amer3, Ammecr1, Ammecr1l, Amotl2, Amph, Angel2, Ank, Ankrd12, Ankrd26, Ankrd28, Ankrd34b, Ankrd34c, Ankrd42, Ankrd6, Anp32e, Antxr1, Anxa8, ANXA8L1, Aoc2, Ap1b1,
Ap3s2, Apbb2, Apcs, Aplp2, Apobec2, Aqp1, Aqp7, Arap1, Arhgap12, Arhgap24, Arhgap31, Arhgap35, Arhgap36, Arhgap44, Arhgap5, Arid4b, Ark2c, Armc1, Armc2, Arnt2, Arrdc3, Arx, Asb11, Asb13, Ascc3,
Ash1l, Asph, Atad1, Atg2b, Atg4c, Atp10d, Atp1b3, Atp2b1, Atp2c1, ATP5J2-PTCD1, Atp5mc3, Atp6v0a2, Atp6v0a4, Atp6v1a, Atp7a, Atp8a2, Atrn, Atrx, Atxn1, Atxn10, Atxn7l3b, Awat2, B3galnt1, B3galt2, B4galt5,
B4galt7, Bace1, Bach2, Bag1, Bbx, Bcan, Bcas3, Bcat1, Bcdin3d, Bcor, Bcorl1, Bdnf, Bdp1, Bean1, Bend6, Bhlhb9, Bhlhe22, Bhlhe40, Bicd2, Birc2, Bivm, Bloc1s2, Bloc1s4, Bloc1s5, Bmf,
Bmpr2, BOD1L1, Borcs5, Brip1, Btaf1, Btbd1, Btbd10, Btbd7, C10ORF99, C11ORF42, C11ORF87, C12ORF54, C12ORF74, C15ORF38-AP3S2, C15ORF41, C15ORF56, C16ORF70, C16ORF72, C17ORF102, C18ORF25, C18ORF54, C19ORF12, C1ORF116, C1ORF198, C1ORF21,
C1ORF27, C1qb, C1qtnf1, C20ORF173, C21ORF91, C22ORF39, C2cd4a, C2ORF72, C3ar1, C3ORF35, C3ORF58, C4ORF17, C4ORF19, C5ORF22, C6, C6ORF120, C6ORF47, C9ORF139, C9ORF3, C9ORF66, C9ORF84, Ca10, Ca5b, Ca8, Cab39l,
Cabp5, Cacna1b, Cacna2d1, Cacna2d2, Cacnb4, Cacul1, Cadm2, Calcrl, Cald1, Caln1, Calu, Camk1, Camk2a, Camkk1, Camkk2, Camta1, Capn8, Carnmt1, Cartpt, Cask, Caskin2, Casp3, Casr, Catsper2, Cbfb,
Cbx5, Ccbe1, Ccdc174, Ccdc186, Ccdc198, Ccdc25, Ccdc30, Ccdc43, Ccdc50, Ccdc68, Ccdc70, Ccdc85a, Ccdc89, Ccm2l, Ccnh, Ccnj, Ccnt2, Ccr3, Ccser2, Cd200r1, Cd209b, Cd28, Cd69, Cd81, Cd84,
Cd86, Cd8a, Cd96, Cdc14b, Cdc42ep3, Cdh11, Cdh12, Cdh3, Cdk12, Cdk2, Cdk6, Cdkal1, Cdkn1b, Cdpf1, Celf3, Celsr1, Cemip, Cep128, Cep135, Cep44, Cep63, Cerkl, Cers2, Cers6, Ces5a,
Cetn3, Cftr, Cgref1, Chac1, Champ1, Chchd5, Chml, Chmp6, Chn1, Chst15, Chtf18, Cilk1, Cimap3, Cipc, Cisd2, Clasp1, Cldn1, Cldn16, Cldn19, Clec12b, Clec5a, Clic4, Clic5, CLLU1, Cln5,
Clrn1, Cmklr1, Cmtm3, Cnep1r1, Cngb1, Cngb3, Cnksr2, Cnn1, Cnnm2, Cnnm4, Cnot2, Cnot7, Cnrip1, Cnst, Cntd1, Cntnap2, Cntnap4, Col18a1, Col24a1, Col26a1, Col2a1, Col4a5, Col4a6, Col5a2, Col6a5,
Col9a1, Colq, Commd8, Cops7b, Coq7, Cox7a1, Cpe, Cpsf4, Cpxcr1, Cpz, Crb2, Crebrf, Crhr2, Crisp2, Crispld1, Crls1, Crot, Crppa, Crtc3, Cry1, Csmd1, Csnk2a1, Cspp1, Csrnp3, CT45A5,
CT45A6, Ctbp2, Scp2, Ctps1, Ctsh, Ctxn2, Ctxn3, Cul3, Cul4a, Cux1, Cux2, Cwc15, Cx3cl1, CXORF36, Cyb5b, Cyp1b1, Cyp24a1, CYP2B6, CYP2J2, Cyp2u1, Cyp4v3, Cysrt1, Cytip, D630045J12Rik, Dach1,
Dapk2, DAZ1, DAZ2, DAZ3, DAZ4, Dazap2, Dazl, Dcaf10, Dcaf12l1, Dcaf17, Dcbld1, Dcbld2, Dcdc2a, Dcdc5, Dclk1, Dcp1a, Dcp2, Dctn5, Dcun1d2, Dcx, Ddhd1, Ddi1, Ddit4l, Ddx10, Depdc1a,
DEPDC4, Desi2, Dgcr2, Dgkg, DHRS12, DHRS4L2, Dimt1, Diras2, DIRC1, Dixdc1, Dlg2, Dmc1, Dmd, Dnaaf3, Dnah5, Dnajb1, Dnajc5, Dnajc6, Dnal1, Dnm2, Dnmt3a, Dnmt3b, Dock1, Dok4, Dolpp1,
Dph3, Drosha, Dsg2, Dstyk, Dtx4, Dusp1, Dusp16, Dusp21, Dynap, Dynlt3, Dzip1, Ears2, Ebf1, Edn2, Ednra, Ednrb, Eef2, Eepd1, Efcab5, Efna5, Egfr, Egln1, Ehmt1, Eif2s1, Eif5a2,
Elavl2, Elf5, Elmod2, Eloc, Elovl7, Emcn, Eml6, Emp1, Emsy, Enah, Enpp1, Entpd1, Hlf, Epb41l5, Epg5, Epha4, Epha5, Epha7, Epha8, Epn2, EPPIN-WFDC6, Erap1, Erbb4, Erc1, Ereg,
Erg, Eri2, Erich3, Ermn, Ero1b, Esr1, Esrrg, Etv1, Etv6, Eva1a, Exo1, Exoc5, Exph5, Eya4, F13a1, Fabp3, Fam107b, Fam117a, FAM133A, Fam133b, Fam135a, Fam163a, Fam169b, Fam177a, Fam20a,
Fam20b, Fam20c, Fam216b, Fam217b, Fam219a, Fam241b, Fam32a, Fam76b, Fam8a1, Fan1, Fat3, Faxc, Fbxl20, Fbxo28, Fbxo30, Fbxo47, FCGR3B, Fcgr4, Fcmr, Fer1l5, Ferry3, Fgd3, Fgd4, Fgf5, Fgf9,
Fgfr1, Fhl3, Filip1l, Fkbp3, Fktn, Flt3l, Fmnl3, Fnbp1, Fndc1, Fndc3a, Fndc7, Fosl2, Foxf1, Foxj2, Foxk2, Foxn2, Foxn3, Foxo1, Foxp1, Frk, Frs2, Fryl, Fuom, Furin, Fut1,
Fut2b, FUT5, FUT6, Fut9, Fyco1, Fzd3, Gabarap, Gabra1, Gabra4, Gabra5, Gabrb2, Gabrg1, Gad2, Galnt10, Galnt15, Galnt16, Galnt2, Gas1, Gas7, Gata2, Gata4, Gatad2b, Gcc1, Gcn1, Gcnt2,
Gcsam, Gdap1, Gdf11, Ggact, Ggt7, Galt, Ghitm, Ghsr, Gimap4, Gja1, Gk, Glcci1, Glg1, Gli3, Glipr1, Glis3, Glt1d1, Glud1, Cycs, Gm13377, Gmfb, Gmnc, Gmpr2, Gna12, Gna13,
Gnat1, Gnb4, Gnpda2, Gnrhr, Gns, Gosr2, Gp2, Gpbp1, Gpc6, Gpd1, Gpd2, Gpm6b, Gpr107, Gpr12, Gpr158, Gpr26, Gramd1c, Grap, Grb10, Grb2, Greb1, Grem2, Gria2, Grin2a, Grm1,
Grpel1, Gsk3b, Gsn, Gspt1, Gucy1b1, Gusb, Gxylt1, Gypa, Haao, Hapln1, Hdac4, Hdac9, Hddc3, Helz, Hes2, Hexim1, Hey2, Heyl, Hgsnat, Hhip, Hip1r, Hmgn2-ps1, Hmx1, Hnf4g, Hnrnpa2b1,
Hnrnpa3, Hnrnpm, Hoxa1, Hoxa13, Hoxb3, Hoxc13, Hpcal4, Hps5, Hpse2, Hrh3, Hs6st1, Hs6st3, Hsd17b12, Hsdl1, Hspa1l, Htr1f, Htr7, Htra2, Hycc1, Hycc2, Iah1, Id2, Igdcc4, Igfbp7, Ikzf1,
Ikzf2, Il13ra1, Il17ra, Il17rd, Il1r1, Il2ra, Il2rg, Il36g, Il36rn, Il6st, Ildr2, Impg1, Inhbe, Ino80d, Inpp4a, Inpp5f, Insl3, Ipcef1, Ipmk, Ipo13, Ipo4, Iqce, Iqch, Iqgap1, Iqschfp,
Ireb2, Irf2bp2, Irgc, Irs1, Iscu, Isoc1, Isx, ISY1-RAB43, Itga2, Itgae, Itgal, Itgav, Itpk1, Itpr2, Iyd, Jcad, Jmjd6, Jmy, Jph4, Katnal1, Kazn, Kbtbd8, Kcmf1, Kcnc2, Kcne3,
Kcng4, Kcnh1, Kcnj13, Kcnj16, Kcnj3, Kcnn3, Kcnq3, Kcnt2, Kcnv1, Kctd12, Kctd16, Kctd3, Kdg4, Kdm5b, Kdm5d, Kdm7a, KIAA0355, KIAA0368, KIAA0408, KIAA0825, KIAA1107, KIAA1217, Kif1b, Kif21b, Klf12,
Klhdc10, Klhdc7a, Klhl23, Klhl25, Klhl32, Klhl42, KLLN, Kpna1, Kpna4, Kprp, Kras, KRT3, Krt9, Krtap1-5, Krtap2-4, KRTAP4-5, Krtap6-3, Ktn1, Lamtor5, Lancl3, Larp1, Larp4, Lats2, Layn, Lcor,
Ldah, Ldlrad3, Ldlrad4, Leprotl1, Lgals8, Lgalsl, Lgi2, Lhfpl3, Lifr, Limd2, Lin28a, Lin28b, Liph, Lmod1, Lnx2, Lonrf2, Lox, Loxl2, Lpar1, Lpgat1, Lrat, Lratd2, Lrch1, Lrit1, Lrp4,
Lrp5, Lrp8, Lrrc15, Lrrc58, Lrrc59, Lrrk2, Lrrtm3, Lrtm2, Lsamp, Lsg1, Ltbp2, Luzp1, Luzp2, Ly9, Lypd6, Macc1, Mael, Maf, Mageb18, Magix, Mak16, Maml1, Man1a, Map2, Map2k4,
Map3k13, Map3k6, Map4, Map4k4, Mapk1, Mapk12, Mapk1ip1l, Mapkapk2, Marchf1, Marchf6, Marveld3, Mast4, Mbd2, Mbd4, Mblac1, Mbnl1, Mbnl3, Mbtd1, Mbtps1, Mcemp1, Mcf2l, Mcl1, Mcmdc2, Mcoln2, Mcph1,
Mctp2, Mcts1, Mdfic, Mdga2, Mdh1, Mecp2, Med12l, Medag, Mef2c, Megf10, Meis1, Meox1, METTL12, Mettl8, Mfap2, Mfap5, Mgat4a, Mgll, Mib1, Micu3, Mief2, Mier1, Mier3, Mims1, Mip,
Mmaa, Mme, Mmp24, Mmp7, Mmp8, Mn1, Mob3b, Mob4, Mog, Morn4, Moxd1, Mpped2, Mpst, Mrpl44, Mrpl47, Mrps25, Mrtfb, Ms4a1, Ms4a2, MS4A6A, Msr1, Msrb3, Mtarc1, Mtcl3, Mtdh,
Mthfd2l, Mthfr, Mtmr10, Mtmr2, Mtmr7, Mtmr9, Mtor, Mtpn, Mtrf1, Mtx3, Muc20, Muc6, Mvb12b, Mxd4, Mxi1, Mxra8, Mycbp, Mycbp2, Myct1, Myef2, Myf5, Myl1, Myo5a, Myo6, Myoz2,
Myt1l, N4bp2, Naa35, Nab1, Naif1, Nalf2, Nampt, Nap1l1, Nap1l5, Nars1, Natd1, Nav1, Nbeal2, Ncam1, Ncapd3, Ncapg, Ncbp2, Ncdn, Ncmap, Ncoa2, Ncoa5, Ndfip2, Ndst3, Ndufs2, Necab1,
Nedd1, Nedd4, Negr1, Nell1, Neo1, Neto1, Neurl1a, Neurl1b, Neurod1, Neurog1, Neurog3, Nfasc, Nfat5, Nfatc4, Nfib, Nfya, Nfyb, Nhs, Niban1, Nin, Nipal3, Nipsnap3b, Nkain1, Nkain2, Nkd1,
Nln, Nme9, Nmnat2, Nmnat3, Nnat, Nnt, Nod2, Nol11, Arc, Nolc1, Nop58, Notch2, Nox4, Nphp3, Npr3, Npsr1, Nptxr, Nr1d2, Nr2c1, Nr2e1, Nr2e3, Nr2f2, Nrbp2, Nrip1, Nrk,
Nsd1, Nt5c3, Ntm, Ntn1, Ntrk2, Nuak2, Nudcd1, Nudt16, Nudt4, Nufip2, Nup214, Nupr1, Oard1, Odf2l, Oit3, Olfm3, Olig1, Olig2, Onecut2, Oosp2, Opalin, Ophn1, Oprm1, Orai2, Osbpl8,
Osm, Otud5, Otud7b, Otulinl, P2ry13, Pabir1, Pabir3, Pabpc1, Pabpc4l, Pacsin1, Padi2, Pafah1b1, Pafah1b2, Paip2b, Pakap, Palld, Pals1, Pank2, Papola, Papolb, Pappa, Paqr4, Parm1, Parp8, Parpbp,
Parva, Pcdh11x, PCDH11Y, Pcdh17, Pcdh18, Pcdha1, Pcdha10, Pcdha11, Pcdha12, Pcdha2, Pcdha3, Pcdha4, Pcdha5, Pcdha6, Pcdha7, Pcdha8, Pcdha9, Pcdhac1, Pcdhac2, Pcdhga11, Pcgf5, Pclo, Pde1a, Pde3b, Pde4d,
Pde6a, Pdgfa, Pdgfrb, Pdilt, Pdk3, Pdk4, Pdpk1, Pds5b, Pdss2, Pdxk, Pdzd11, Pdzrn3, Peg10, Peg3, Peli1, Penk, Per2, Pex14, Pex19, Pex3, Pfkfb2, Pfkfb3, Pfkm, Pgbd1, Pggt1b,
Pgm2l1, Pgm3, Pgp, Pgr, Phb2, Phc3, Phf14, Phf19, Phf20l1, Phf6, Phkb, Phkg2, Phyh, Phyhipl, Pi4k2a, Pid1, Pigr, Pik3ap1, Pik3c3, Pik3r3, Pim2, Pip5k1c, Pitpnb, Pja2, Pkia,
Pkn2, Pkp2, Plaat5, Plagl2, Pld1, Plek, Plekhh1, Plekhm3, Plekho2, Plekhs1, Plp2, Plrg1, Pmp2, Pnma3, Podxl, Pold2, Pold4, Poldip3, Polr2f, Polr3h, Pou2f2, Pou3f2, Pou6f1, Ppa2, Ppara,
Ppargc1b, Ppfibp1, Ppif, Ppip5k1, Ppip5k2, Ppm1a, Ppm1b, Ppm1e, Ppp1r17, Ppp1r3b, Ppp1r3c, Ppp1r3d, Ppp3ca, Ppp3r2, Ppt1, Prdm16, Prelid2, Prickle2, Prkab1, Prkab2, Prkacb, Prkcb, Prkci, Prkcq, Pkd2,
Prkg1, Pros1, Prpf40a, Prrc2c, Prrt1, Prss35, Prxl2c, Psapl1, Psd3, Psma6, Psma8, Psmb2, Psmd14, Psme3ip1, Psme4, Psmf1, Ptar1, Ptcd1, Ptgfr, Ptgr3, Ptpn2, Ptpn21, Ptpn9, Ptprd, Ptpro,
Pxdc1, Tns1, Pyroxd1, Qki, R3hdm1, Rab10, Rab14, Rab24, Rab39b, Rab3gap1, Rab43, Rab6b, Rabgef1, Rad18, Rad51c, Rad54b, Rala, Ralgapa2, Ralgapb, Ralgps1, Ranbp2, Rapgef5, Rasal2, Rassf6, Rassf8,
Raver2, Rbbp7, Rbfa, Rbfox1, Rbm12b1, Rbm27, Rbm3, Rbpms, Rcan2, Rcor1, Rdx, Reep5, Reg3g, Rexo1, Rexo2, Rgs18, Rhobtb2, Rhobtb3, Rhoj, Rhoq, Rhou, Ric3, Ric8b, Rilpl1, Riok2,
Riox2, Rmnd5a, RNASEH1P1, Rnd1, Rnf112, Rnf125, Rnf138, Rnf141, Rnf144a, Rnf157, Rnf24, Rnf41, Rnf8, Rnmt, Robo2, Rora, Rp1l1, Rpgrip1l, Rpl34, Rps20, Rps6ka3, Rps6ka6, Rpusd4, Rrp15, Rsf1,
Rsl1d1, Rsu1, Rtl6, Rubcn, Runx1t1, Ryr2, Samd12, Samd5, Sar1b, Satl1, Saysd1, Sc5d, Scai, Scamp1, SCD5, Scel, Schip1, Scn1a, Scn3b, Scn9a, Scrt1, Sdc3, Sec14l4, Sec31a, Selenoi,
Sell, Sema3c, Sema3d, Sema3e, Semg1, Sepsecs, Septin7, Septin8, Serp1, SERPINA1, Sestd1, Set, Setbp1, Sf3b3, Sap130, Sfmbt2, Sft2d3, Sgcb, Sgcd, Sgce, Sh2d4b, Sh2d7, Sh3bgrl2, Sh3bp2, Sh3bp4, Sh3kbp1,
Sh3pxd2b, Sh3rf1, Sh3rf3, Sh3tc2, Shank2, Shc4, Shisa7, Shisa9, Shisal1, Sil1, Sim2, Sipa1, Sipa1l3, Sir2l1, Sirpa, Sirt5, Ski, Sla2, Slain2, Slc11a2, Slc12a3, Slc12a4, Slc12a5, Slc13a1, Slc16a1,
Slc17a4, Slc17a9, Slc19a3, Slc1a2, Slc22a15, Slc22a2, Slc22a23, Slc22a7, Slc24a2, Gda, Slc25a3, Slc25a35, Slc25a36, Slc25a46, Slc29a4, Slc2a10, Slc35a5, Slc35c1, Slc35e2, SLC35E2B, Slc36a2, Slc37a2, Nat2, Slc38a12, Slc38a2,
Slc38a7, Slc39a7, Slc49a4, Slc4a1ap, Slc4a4, Slc4a7, Slc5a7, Slc67a2, Slc6a15, Slc6a20b, Slc6a6, Slc71a2, Slc7a14, Slc8a3, Slc9a9, Slco3a1, Slco4c1, Slco5a1, Slit1, Slk, Slmap, Smad9, Smarca5, Smg1, Smim7,
Sncaip, Sned1, Snip1, Snn, Snrnp27, Sntb1, Sntg2, Snx10, Snx24, Snx27, Snx30, Snx9, Soat1, Socs2, Socs6, Sod2, Sowahd, Sox5, Sp1, Sp4, Spag1, Spata6l, Spata9, Spats2, Spin1,
Spn, Spock1, Spred1, Spred2, Spry3, Srek1, Srp72, Srpk1, Srrm3, Srrm4, Srsf10, Ss18l1, Ssh1, Ssh2, Ssr1, Sstr2, St13, St3gal1, St6gal2, St6galnac6, St8sia1, St8sia3, St8sia4, Stac, Stag2,
Stard13, Stat2, Stat5b, Stc1, Stk10, Stk17b, Stk24, Stk33, Stk35, Stk4, Stradb, Strn, Stum, Stx18, Stx6, Stxbp5, Stxbp5l, Styx, Surf4, Suv39h1, Svep1, Svop, Syk, Syncrip, Syngr1,
Syngr3, Synm, Synpo2, Synrg, Sypl2, Sys1, Syt2, Szt2, Tab1, Tab3, Tafa1, Tamalin, Tanc1, Taok1, Tardbp, Tasor2, Tbc1d14, Tbc1d19, Tbc1d22a, Tbc1d24, Tbc1d4, Tbck, Tbl1xr1, Tbrg1, Tbx18,
TCEAL4, TCP10L2, Tcp11, Tcta, Tdrkh, Tead1, Tef, Tenm1, Tenm4, Tent2, Tent5a, Tes, Tet1, Tex22, Tfec, Tff1, Tgds, Tgfb2, Tgfbr1, Tgfbr2, Tgm5, Thbs2, Thra, Thrb, Thsd7b,
Tifa, Timm17a, Timp3, Tjap1, Tk2, Tkfc, Tktl2, Tle1, Tlr2, Tm2d2, Tmed5, Tmem106b, Tmem121b, Tmem125, Tmem128, Tmem130, Tmem135, Tmem139, Tmem150c, Tmem164, Tmem168, Tmem181a, TMEM189-UBE2V1, Tmem201, Tmem218,
Tmem230, Tmem236, Tmem237, Tmem255a, Tmem33, Tmem35a, Tmem41b, Tmem43, Tmem45b, Tmem47, Tmem65, Tmem9, Tmem97, Tmod1, Tmprss11d, TMSB15B, Tmsb4x, Tmub2, Tnfaip8, Tnfrsf19, Tnfsf15, Tnip2, Tnp1, Tnrc6b, Tob1,
Toe1, Tomm20, Tor1aip2, Tox4, TP63, Tph2, Tpi1, Tpk1, Tpp2, Tppp, Tpr, Trak2, Tram2, Trdmt1, Trem1, Triap1, Trim2, Trim26, Trim33, Trim44, Trim58, Trim59, Triml1, Trmt9b, Trp53inp2,
Trpa1, Trpm1, Trpm3, Trpm5, Trpm8, Tsc1, Tsen2, Tshz2, Tslp, Tsn, Tspan11, Tspan3, Tspan33, Tspyl5, Ttc9, Ttll5, Ttpa, Tubb2b, Tubb4b, Tut7, Txlnb, Txndc5, Uba5, Ube2d3, Ube2j1,
Ube2v1, Ubl3, Ubn1, Ubp1, Ubr1, Ubr3, Ubr5, Uck2, Ucp3, Uhmk1, Unc119, Unc45b, Unc5c, Unc80, Upp2, Uqcrc2, Urb1, Usf3, Ush1g, Ush2a, Usp1, Usp13, Usp16, Usp31, Usp45,
Usp9x, Vamp3, Vangl1, Vapb, Vash1, Vav3, Vax1, Vcl, Vdac2, Vdr, Vezf1, Vgll3, Vldlr, Vma21, Vmac, Vopp1, Vps35, Vps37c, Vps52, Vsig4, Vtcn1, Vwa5a, Vwc2, Wasf3, Wbp11,
Wdfy1, Wdr26, Wdr37, Wdr73, Wdtc1, Wfdc5, Wfikkn2, Wnt16, Wnt5a, Wnt8a, Wnt8b, Wrn, Wsb2, Wscd1, Wwtr1, Xk, Xkr6, Xpr1, Xylt1, Yaf2, Ybx2, Yipf5, Ykt6, Ythdf3, Ywhaq,
Zbtb1, Zbtb11, Zbtb38, Zbtb7c, Zc3h12c, Zc3h7a, Zc3hav1l, Zc4h2, Zcchc24, Zdbf2, Zdhhc15, Zdhhc23, Zdhhc3, Zdhhc8, Zeb2, Zfhx4, Zfp185, Zfp24, Zfp3, Zfp354c, Zfp365, Zfp36l1, Zfp385c, Zfp473, Zfp532,
Zfp598, Zfp608, Zfp641, Zfp654, Zfp655, Zfp704, Zfp740, Zfx, Zgpat, Zhx3, Zic1, Zic4, Zic5, Zkscan1, Zkscan3, Zmat4, Zmym2, Zmynd11, ZNF236, ZNF275, ZNF3, ZNF780A, ZNF780B, ZNF831, Znhit6,
Znrf1, Zscan12, Zscan18, Zswim4, Zwilch, Zxda, Zxdc, Zzef1
